Organism: Saccharomyces cerevisiae S288C
Source: Alliance of Genome Resources disease annotations
Evidence codes: IEA electronic annotation; IMP mutant phenotype; ISS sequence or structural similarity

Associated genes (19):
- BOR1 (Bor1p): implicated, IMP PMID:36837738; ISS based on SLC4A1 (Hsa) PMID:36837738 | implicated via orthology, IEA based on SLC4A1 (Hsa)
- EMI2 (putative glucokinase): implicated via orthology, IEA based on HK1 (Hsa)
- EST2 (telomerase reverse transcriptase): marker via orthology, IEA based on TERT (Hsa)
- GLK1 (glucokinase): implicated via orthology, IEA based on HK1 (Hsa)
- GTT2 (glutathione transferase GTT2): marker via orthology, IEA based on GSTT1 (Hsa) | implicated via orthology, IEA based on GSTT1 (Hsa)
- HAM1 (nucleoside triphosphate pyrophosphohydrolase HAM1): implicated via orthology, IEA based on ITPA (Hsa)
- HEM1 (5-aminolevulinate synthase): marker via orthology, IEA based on Alas2 (Rno)
- HEM2 (porphobilinogen synthase HEM2): implicated via orthology, IEA based on Alad (Rno)
- HXK1 (hexokinase 1): implicated via orthology, IEA based on HK1 (Hsa)
- HXK2 (hexokinase 2): implicated via orthology, IEA based on HK1 (Hsa)
- MET12 (methylenetetrahydrofolate reductase (NAD(P)H) MET12): implicated via orthology, IEA based on MTHFR (Hsa)
- MET13 (methylenetetrahydrofolate reductase (NAD(P)H) MET13): implicated via orthology, IEA based on MTHFR (Hsa)
- NGK1 (hexokinase): implicated via orthology, IEA based on HK1 (Hsa)
- PEP7 (phosphatidylinositol-3-phosphate binding protein): implicated via orthology, IEA based on RBSN (Hsa)
- RAD10 (DNA repair protein RAD10): implicated via orthology, IEA based on ERCC1 (Hsa)
- SMF1 (divalent metal ion transporter SMF1): implicated via orthology, IEA based on SLC11A2 (Hsa)
- SMF2 (divalent metal ion transporter SMF2): implicated via orthology, IEA based on SLC11A2 (Hsa)
- SMF3 (putative divalent metal ion transporter SMF3): implicated via orthology, IEA based on SLC11A2 (Hsa)
- ZWF1 (glucose-6-phosphate dehydrogenase): implicated via orthology, IEA based on G6PD (Hsa)

Further genes annotated to more specific terms (103):
ADE3 AIM33 APC2 ATM1 BNI1 CBF5 CBR1 CCA1 CCC2 CYB5 DAL80 DFR1 DNF3 ECM10 ERG24 ESA1 FOL2 GAT1 GLR1 GPI16 GRX5 GSH1 GSH2 GZF3 HBS1
HEM25 HEM3 HMX1 JAC1 MEP1 MEP2 MEP3 MIS1 MPH1 MSY1 NAM2 PAH1 PEP4 PGA3 PGI1 PGK1 PUS1 PUS2 PYK2 RAD1 RAD51 RPL11A RPL11B RPL15A RPL15B
RPL18A RPL18B RPL26A RPL26B RPL27A RPL27B RPL2A RPL2B RPL33A RPL33B RPL35A RPL35B RPL5 RPS0A RPS0B RPS10A RPS10B RPS14A RPS14B RPS17A RPS17B RPS19A RPS19B RPS20 RPS22A
RPS22B RPS24A RPS24B RPS26A RPS26B RPS27A RPS27B RPS28A RPS28B RPS29A RPS29B RPS7A RPS7B SAH1 SDO1 SEC23 SLX1 SPT14 SSC1 SYO1 THI7 TPI1 TRE2 TSR2 VPS1
VPS70 YJL163C YOR289W

Disease: anemia
A hematopoietic system disease that is characterized by a decrease in the normal number of red blood cells.
Identifier: DOID:2355
Synonyms: anaemia; anemias
Parent terms: is a hematopoietic system disease
Child terms with annotated genes: autosomal dominant tubulointerstitial kidney disease 4 (1); X-linked dyserythropoietic anemia (2); microcytic anemia (28); hypochromic anemia (10); pancytopenia (1); folic acid deficiency anemia (1); macrocytic anemia (9); normocytic anemia (102); pyridoxine deficiency anemia (1); Refractory Anemia (12)
